fructose binding
Sus scrofa, Gene Ontology annotations

Binding to the D- or L-enantiomer of fructose, the ketohexose arabino-hex-2-ulose.

Identifier: GO:0070061
Parent terms: is a monosaccharide binding
Aspect: molecular function
Evidence codes: IEA electronic annotation

Genes annotated directly (2):
- PFKM (phosphofructokinase, muscle): enables, IEA
- ALDOA (aldolase, fructose-bisphosphate A): enables, IEA
